Organism: Homo sapiens
Source: ChEA3, Enrichr query co-occurrence library
Content: the 300 genes that most often appear with the factor in gene lists submitted for enrichment analysis

Co-occurring genes (299):
TINAGL1 HHAT CHD6 AURKB GDF15 HOOK2 EGR1 CACNA1A GATA3 COL9A2 ID3 MELTF BHLHE40 PTP4A3 CASZ1 VSIG2 PXDN ATF3 FOS CELSR1 LOXL2 LGALS12 GFI1 PLPPR3 NCOA3
EGR2 MLF2 TFAP2A CXCL10 RUNX3 ADM GRHL3 HOOK1 CDKN1C DLEC1 HOXC4 CITED4 OSER1 PRDM16 CADPS2 SLC6A2 FANCA HIC1 ESPN CDKN1A SERPINB8 CTDSP2 TBX15 LPAR1 WNT4
GATA2 ONECUT2 TFAP2C KCNC4 LHFPL3 DUSP5 TCEA3 BCL11A LHX2 MRTFA TACSTD2 EPAS1 SIM2 COLEC11 HLX NR4A2 NPPC PITX2 REXO2 POU3F1 DHRS3 NR4A1 TRPM2 NRN1 SOX8
LEF1 FGFR3 ANK1 EGR3 NFIA PAX7 SMIM29 TP73 PDPK1 NR5A1 PDE4B LGALSL KLF4 PTPRU JUN NEURL1 ESRRG WNT10A HECA DLL1 LRIG1 RASD1 POU3F3 SAMD11 SGK3
FOSB RGS16 CAMTA1 COL16A1 TAL1 NFIX PTPRN2 CPA4 DMRTA2 COL7A1 OBSCN SOAT2 E2F2 LHX9 MAFB MEGF6 FOXD2 KLF2 FADS1 SOX11 IRX4 BTG2 ASCL2 OTX1 DLX1
MAP3K6 HOXA5 TBX2 FOXC1 HR C1QTNF1 OSR2 GSN NMNAT2 FBXO2 FGFR1 ITM2C TXNIP EMX1 TWIST1 SYT7 DDR2 WT1 CEBPA IGFBP3 SLC44A3 BMP8A IRX3 UNC5B NXPH4
CYP26A1 TRAF3 HOXA3 SMAD6 HOXB3 MGAT5B HOXB9 EPHA2 KCNN3 PAX6 HEY1 PRKCZ KCNQ4 SYTL1 RAP1GAP HES2 CHEK2 SOX9 NDRG1 ARTN KIF26B AJAP1 PCSK9 MSX2 KAZALD1
CDK5R2 GAD1 HOXC13 SLC27A3 NRXN2 LHX4 BCAN CCN1 COL8A2 CSTB DUSP6 ITGB4 TFAP2B ELF3 CBFA2T3 RGS2 VGF DDIT4 GRHL1 CKB NOL3 FOSL1 TENT5B FOXD3 ALPL
PCDHB16 DPYSL2 NFIC ADAMTSL4 EFNA1 PLCH2 MSX1 BARHL2 KCNH4 HOXB2 MFSD2A HIVEP3 DNAJC6 DMBX1 FZD9 ASIC2 HSF4 ETV4 POU4F1 WNT7B WNT2B TRL-AAG2-3 EN2 PKN1 MMP25
RHBDL3 HOXC8 C3 CXCR4 ZC3H12A NES WNT6 GBX2 PTGDS CRABP2 NR4A3 SPON2 CELSR3 MEIS1 HOXC10 CEBPD NGFR EFNA2 PTGS2 GRIK3 HSPG2 PRRX1 ID1 SHOX2 PLEKHN1
CYP26B1 KLHL29 BARX1 BMP2 LGR6 DLX2 HOXD10 STMN1 COL13A1 HOXB7 PRPH CYP1B1 MNMIP1 SYNE3 NPAS2 EN1 BCAR3 BACH2 PAX5 ADGRB2 PAQR7 CROCC TNFRSF25 PRDM8 NPAS1
ISG20 LHX5 SLC2A1 JUNB ALX4 TENT5C GPR153 GADD45A ARID5B C1QL1 WNT10B TBX1 LTBP1 DUSP12 LMX1B ARHGEF19 MN1 FOXC2 SGK1 FOXQ1 SMAD7 FA2H EPHA10 PADI2

Transcription factor: TFAP2E (transcription factor AP-2 epsilon)
